RABEP2 (Homo sapiens): relations recorded in curated interaction databases

RABEP2 interacts with AGAP3 (BioGRID) [PMID 33961781]; ASB7 (IntAct/BioGRID) [PMID 28514442, 33961781]; BRCC3 (BioGRID) [PMID 22863883]; C19orf25 (BioGRID) [PMID 33961781]; C1orf122 (BioGRID) [PMID 33961781]; CCDC138 (BioGRID) [PMID 33961781]; CCNF (BioGRID) [PMID 33729478]; CD2AP (BioGRID) [PMID 22863883]; CDC16 (BioGRID) [PMID 33961781]; CDC27 (BioGRID) [PMID 33961781]; CEP152 (BioGRID) [PMID 33961781]; CEP192 (BioGRID) [PMID 33961781]; CLIP1 (BioGRID) [PMID 33961781]; COG6 (BioGRID) [PMID 33961781]; CPNE2 (IntAct/BioGRID) [PMID 28514442, 33961781]; CPNE4 (IntAct/BioGRID) [PMID 28514442, 33961781]; CPNE5 (IntAct/BioGRID) [PMID 28514442, 33961781]; DENND6A (BioGRID) [PMID 33961781]; DIRAS1 (BioGRID) [PMID 33961781]; ENTREP3 (BioGRID) [PMID 33961781]; EXOC1 (IntAct/BioGRID) [PMID 27173435, 28514442, 33961781]; EXOC3 (BioGRID) [PMID 33961781]; EXOC4 (IntAct/BioGRID) [PMID 27173435, 33961781]; FAM167A (IntAct/BioGRID) [PMID 28514442, 33961781]; FBXO25 (BioGRID) [PMID 23940030].
RABEP2 interacts with FGFR1OP2 (BioGRID) [PMID 33961781]; FOXK1 (BioGRID) [PMID 33961781]; FOXK2 (BioGRID) [PMID 33961781]; FRAT1 (BioGRID) [PMID 21988832]; GET4 (BioGRID) [PMID 22863883]; GOLM1 (BioGRID) [PMID 33961781]; HDAC1 (BioGRID) [PMID 22863883]; HECTD4 (BioGRID) [PMID 33961781]; HNRNPR (BioGRID) [PMID 22863883]; HOMER1 (BioGRID) [PMID 33961781]; HUWE1 (BioGRID) [PMID 22863883]; IFT20 (BioGRID) [PMID 33961781]; IFT57 (IntAct/BioGRID) [PMID 26186194, 28514442, 33961781]; INSYN1 (BioGRID) [PMID 33961781]; KIF5A (BioGRID) [PMID 33961781]; KLC1 (IntAct/BioGRID) [PMID 28514442, 33961781]; KLC2 (BioGRID) [PMID 33961781]; KLHL7 (BioGRID) [PMID 33961781]; LARP7 (BioGRID) [PMID 22863883]; LRRC61 (BioGRID) [PMID 33961781]; MAP1S (BioGRID) [PMID 33961781]; MAP3K1 (BioGRID) [PMID 25260751]; MAP3K5 (BioGRID) [PMID 33961781]; MOB4 (BioGRID) [PMID 33961781]; MTA2 (BioGRID) [PMID 22863883].
RABEP2 interacts with NOLC1 (BioGRID) [PMID 22863883]; NR3C1 (BioGRID) [PMID 22863883]; NRSN1 (BioGRID) [PMID 33961781]; NTRK1 (BioGRID) [PMID 25921289]; PCBP1 (BioGRID) [PMID 33961781]; POLR2B (BioGRID) [PMID 22863883]; POLR2E (BioGRID) [PMID 22863883]; PPP1R21 (BioGRID) [PMID 33961781]; PSMA5 (BioGRID) [PMID 34831298]; PTPRB (IntAct/BioGRID) [PMID 27880917]; RAB4A (BioGRID) [PMID 21988832, 33961781]; RAB5A (BioGRID) [PMID 10720461]; RABEP1 (BioGRID) [PMID 10720461, 33961781]; RABGEF1 (IntAct/BioGRID) [PMID 28514442, 33961781]; RAP1GDS1 (BioGRID) [PMID 33961781]; RGS9BP (BioGRID) [PMID 33961781]; SASS6 (BioGRID) [PMID 33961781]; SDCCAG8 (IntAct/BioGRID) [PMID 27224062, 33961781]; SH3GLB2 (BioGRID) [PMID 33961781]; SHQ1 (BioGRID) [PMID 33961781]; SIKE1 (BioGRID) [PMID 33961781]; SLMAP (BioGRID) [PMID 33961781]; SPAG5 (BioGRID) [PMID 33961781]; SPAG9 (BioGRID) [PMID 22863883]; STRIP1 (BioGRID) [PMID 33961781].
RABEP2 interacts with STRN (BioGRID) [PMID 33961781]; STRN3 (BioGRID) [PMID 33961781]; STRN4 (BioGRID) [PMID 33961781]; SYVN1 (BioGRID) [PMID 33961781]; TMEM74 (BioGRID) [PMID 33961781]; TRIM25 (BioGRID) [PMID 29117863]; TRIM45 (BioGRID) [PMID 33961781]; TRIM67 (BioGRID) [PMID 36215168]; TRPM7 (BioGRID) [PMID 33961781]; UACA (BioGRID) [PMID 33961781]; UBA1 (IntAct) [PMID 25260751]; UBC (BioGRID) [PMID 23314748, 28190767]; UBE2N (IntAct) [PMID 25260751]; UBE2V1 (IntAct) [PMID 25260751]; UBQLN2 (BioGRID) [PMID 33277362]; VPS52 (BioGRID) [PMID 21516116]; WDHD1 (BioGRID) [PMID 22863883]; WWP2 (BioGRID) [PMID 35331737]; ZRANB1 (BioGRID) [PMID 33853758, 35944360].